ZNF197 (zinc finger protein 197)
Homo sapiens, ChEA3, ARCHS4 co-expression library

Content: the 300 genes whose expression follows the factor's most closely across public RNA-seq samples

Co-expressed genes (300):
TUBA1A, FNBP1L, TTC3, NREP, MLLT11, TUBB2B, CRMP1, DPYSL5, STMN1, MAP1B, INA, GSTA4, RUFY3, FZD3, ST8SIA2, SOX11, MAP2, TMSB15A, MARCHF6, RAB1B, TAGLN2, MAGED4B, WSB1, ZFHX4, ANXA11,
MAP6, CLASP2, CBX5, WDR1, NOVA1, TMEM169, MSANTD3-TMEFF1, OAZ1, RAB5C, ZNF738, PCDHB2, STMN2, PFN1, CEP170, PGAP1, RUFY2, RBFOX2, LRRC49, HDAC2, PAK3, MINK1, SANBR, CAPZB, MAGED4, TUBB3,
IFT81, MORN4, CCDC184, CDH2, ABI2, NUCB1, DPYSL4, KIDINS220, GNB2, ATAT1, HSDL1, CAPNS1, CAPN1, MYEF2, PHF21B, EFHD2, WNK3, CSRNP3, PPP6R1, ZKSCAN1, GNG2, ZNF708, TMEM35A, CTNNA2, CCDC90B,
TAGLN3, TRIM2, PKIA, SDF4, FOXG1, RO60, STMN4, TRIM36, LRP10, TCAF1, KIAA0408, AKAP9, CYBA, ZC2HC1A, SOX4, OGFR, ZNF608, BAZ2B, ZYX, ZDHHC15, RNFT2, ELAVL4, MAGI2, UPF1, BEX1,
NCAM1, ARPC1B, APH1A, ZNF431, KLHL7, CXADR, MAPK8, GDAP1, SZRD1, RUNX1T1, PIK3R3, ZBTB7B, TCEAL7, ZNF793, CXXC4, GDAP1L1, PPP1R9A, DAAM1, ZNF532, TMEM259, DRAXIN, GPC2, CHD7, INF2, GNAI2,
ELAVL2, SBNO2, LMAN2, MOGS, PNMA8A, NBEA, TIA1, S100A11, ARHGDIA, FLII, MGAT1, IRAK1, MGAT4B, MTCL3, KBTBD6, RPS6KA4, DNM2, RNF167, ZNF91, POU3F3, PCDHA4, ZNF891, CORO1B, FSD1L, ZNF300,
ZNF43, PXN, GRINA, STAT6, CHMP4B, PHIP, TNFRSF1A, FSIP2, RCN2, ISY1-RAB43, SCAMP2, TP53BP1, KIF5C, TNRC6B, TMED9, ZNF292, CSK, EEF1D, ZFP14, LASP1, PHF6, CCDC88A, SRP9, ZNF84, DPYSL2,
KLHL23, MVP, PFN2, JPT1, DCC, ELF4, VEZT, DYNC1I2, U2AF2, ZNF254, ENAH, UBOX5, PNPLA6, SSBP2, KIF21A, TFE3, TLN1, LRCH2, TRAF7, PCNX3, XKR4, KDM5B, XPR1, CTDSP1, LMF2,
RPAIN, KLF16, TGFB1, NDN, LCOR, RER1, PPIP5K2, HMGCR, PGAP6, UGGT2, GRK2, ABHD17A, JAKMIP2, KRABD5, P4HB, EIF5A, CCDC112, BSG, PTPA, ZNF195, ZNF382, GRK6, BCAP31, TENM4, ACTN4,
GPRASP3, PCBP1, ZBTB8B, LCORL, DPP7, ESRRA, PKN1, MYH9, KIF3A, ARAP1, NELFB, BLCAP, ARF3, ZNF713, TMBIM1, MYT1L, ADGRL3, EMP3, SYT14, FAM120A, CEBPB, RHOC, MRPL42, SHPRH, HLA-A,
ELOVL1, SKIDA1, TMEM178B, TSPO, FGF13, ZNF682, AKT1, LHX2, LY6E, ACTN1, ASXL3, PRKCSH, FAM227A, RHOG, NEXMIF, CHD9, FXYD6, TULP4, SH3BP1, MORF4L1, SMARCD2, BEX4, VASP, REEP1, TPD52L2,
ZNF606, DZIP3, SUN2, SLC4A8, KLHL9, PIEZO1, ADRM1, HMGCS1, TCIRG1, PGM2L1, MAPK10, SHKBP1, TLE5, NACC1, ZNF260, ATCAY, SNAPC3, PAAF1, TRIM25, ATRX, ACVR2A, RAB35, HLA-E, PCDHA10, CTDNEP1
